mitotic DNA replication checkpoint signaling
Homo sapiens, Gene Ontology annotations

A signal transduction process that contributes to a mitotic DNA replication checkpoint.

Identifier: GO:0033314
Synonyms: mitotic cell cycle DNA replication checkpoint; mitotic DNA replication checkpoint; S-M checkpoint; S-M DNA replication checkpoint; signal transduction involved in S-M checkpoint
Parent terms: is a DNA replication checkpoint signaling; is a mitotic DNA integrity checkpoint signaling; is a mitotic G2/M transition checkpoint
Aspect: biological process
Evidence codes: IBA biological aspect of ancestor; IDA direct assay; IEA electronic annotation; IMP mutant phenotype; ISS sequence or structural similarity; NAS non-traceable author statement

Genes annotated directly (7):
- ZNF830 (zinc finger protein 830): involved in, ISS; IBA; IEA
- DONSON (DNA replication fork stabilization factor DONSON): involved in, IMP PMID:28191891
- NAE1 (NEDD8 activating enzyme E1 subunit 1): involved in, IDA PMID:10722740
- DBF4 (DBF4-CDC7 kinase regulatory subunit): involved in, NAS PMID:38865090
- CDC7 (cell division cycle 7): involved in, NAS PMID:38865090
- TICRR (TOPBP1 interacting checkpoint and replication regulator): involved in, IEA; ISS; IBA
- CLSPN (claspin): involved in, IMP PMID:16885022; IBA

Genes annotated directly: involved in, IBA (4):
- HUS1 (HUS1 checkpoint clamp component)
- HUS1B (HUS1 checkpoint clamp component B)
- RAD17 (RAD17 checkpoint clamp loader component)
- TOPBP1 (DNA topoisomerase II binding protein 1)

Complexes and other annotated entities (1):
- DBF4-dependent CDC7 kinase complex: involved in, NAS PMID:38865090
